positive regulation of gastro-intestinal system smooth muscle contraction
Danio rerio, Gene Ontology annotations

Any process that activates or increases the frequency, rate or extent of gastro-intestinal system smooth muscle contraction.

Identifier: GO:1904306
Synonyms: up regulation of gastro-intestinal system smooth muscle contraction; up-regulation of gastro-intestinal system smooth muscle contraction; upregulation of gastro-intestinal system smooth muscle contraction
Parent terms: is a positive regulation of smooth muscle contraction; is a regulation of gastro-intestinal system smooth muscle contraction
Regulates: positively regulates gastro-intestinal system smooth muscle contraction
Aspect: biological process
Evidence codes: ISS sequence or structural similarity

Genes annotated directly (1):
- spx (spexin hormone): involved in, ISS (occurs in stomach) PMID:17284679
